Organism: Mus musculus
Source: Alliance of Genome Resources disease annotations
Evidence codes: IEA electronic annotation

Associated genes (1):
- D2hgdh (D-2-hydroxyglutarate dehydrogenase): implicated via orthology, IEA based on D2HGDH (Hsa)

Disease: D-2-hydroxyglutaric aciduria 1
A D-2-hydroxyglutaric aciduria that has material basis in homozygous or compound heterozygous mutation in D2HGDH on 2q37.3.
Identifier: DOID:0111351
Synonyms: D2HGA1; D2HGDH-RELATED CONDITION
Parent terms: is a D-2-hydroxyglutaric aciduria; is a autosomal recessive disease
